Organism: Homo sapiens
Source: MSigDB 2026.2.Hs, GO biological process

Members (12):
ALOX12, PRKG1, TMX1, MAP2K1, ADAMTS18, CEACAM1, SERPINE2, SH2B3, PRKCD, ZNF703, C1QTNF1, CD9

Gene set: GOBP_NEGATIVE_REGULATION_OF_HOMOTYPIC_CELL_CELL_ADHESION
negative regulation of homotypic cell-cell adhesion
Exact source: GO:0034111
